decreased startle reflex
Rattus norvegicus, Rat Genome Database, Mammalian Phenotype annotations

greater threshold or less severe reflex response to variable stimuli, often auditory; usually measured by amplitude of whole body flinch

Identifier: MP:0001489
Synonyms: reduced startle reflex
Parent terms: is a abnormal startle reflex

Genes whose perturbation gives this phenotype (2):
- Bace1 (beta-secretase 1): PMID:28281673
- Ngly1 (N-glycanase 1): PMID:32259258
